MAP kinase kinase kinase activity (GO:0004709)
Homo sapiens, miEAA, GO Annotations indirect mature

microRNAs (180):
hsa-miR-19b-3p hsa-miR-4539 hsa-miR-4517 hsa-miR-335-3p hsa-miR-3646 hsa-miR-27a-5p hsa-miR-125b-5p hsa-miR-590-3p hsa-miR-1224-3p hsa-miR-4635 hsa-miR-302d-5p hsa-miR-589-5p hsa-miR-301b-3p hsa-miR-3129-5p hsa-miR-520e-3p hsa-miR-10a-5p hsa-miR-6799-3p hsa-miR-769-3p hsa-miR-548au-3p hsa-miR-1-3p hsa-let-7a-5p hsa-miR-892b hsa-miR-301a-3p hsa-miR-423-3p hsa-miR-148a-3p
hsa-miR-451a hsa-miR-7-1-3p hsa-miR-874-3p hsa-miR-133a-3p hsa-miR-199a-5p hsa-miR-642b-3p hsa-miR-1245a hsa-miR-199b-3p hsa-miR-4749-3p hsa-miR-129-5p hsa-miR-424-5p hsa-miR-103a-3p hsa-miR-892c-3p hsa-miR-664b-3p hsa-miR-15b-5p hsa-miR-2861 hsa-miR-484 hsa-miR-509-3p hsa-miR-144-3p hsa-miR-548ac hsa-miR-548ah-3p hsa-miR-6835-3p hsa-miR-4775 hsa-miR-3173-5p hsa-miR-548d-3p
hsa-miR-6511a-5p hsa-miR-155-5p hsa-miR-548bb-3p hsa-miR-107 hsa-miR-146a-5p hsa-miR-6808-5p hsa-miR-5585-3p hsa-miR-548z hsa-miR-3978 hsa-miR-122-5p hsa-miR-875-5p hsa-miR-1295b-3p hsa-miR-335-5p hsa-miR-8079 hsa-miR-548j-3p hsa-miR-491-5p hsa-miR-548aj-3p hsa-miR-34a-5p hsa-miR-1910-3p hsa-miR-21-5p hsa-miR-503-5p hsa-miR-7850-5p hsa-miR-375-3p hsa-miR-3671 hsa-miR-133a-5p
hsa-miR-497-5p hsa-miR-599 hsa-miR-5696 hsa-miR-128-3p hsa-miR-1226-5p hsa-miR-5191 hsa-miR-7976 hsa-miR-124-3p hsa-miR-8062 hsa-miR-138-5p hsa-miR-135a-5p hsa-miR-195-5p hsa-miR-574-3p hsa-miR-93-5p hsa-miR-302b-3p hsa-miR-218-5p hsa-miR-1305 hsa-miR-145-5p hsa-miR-130b-5p hsa-miR-1303 hsa-miR-548x-3p hsa-miR-210-5p hsa-miR-940 hsa-miR-1250-3p hsa-miR-646
hsa-miR-132-3p hsa-miR-205-5p hsa-miR-520b-3p hsa-miR-548aq-3p hsa-miR-425-5p hsa-miR-193a-3p hsa-miR-6807-5p hsa-miR-3914 hsa-miR-208a-5p hsa-miR-452-5p hsa-miR-4753-3p hsa-miR-101-3p hsa-miR-2682-5p hsa-miR-4703-3p hsa-miR-4676-3p hsa-miR-3691-3p hsa-miR-642a-3p hsa-miR-548ae-3p hsa-miR-9-5p hsa-miR-17-5p hsa-miR-548h-3p hsa-miR-146b-3p hsa-miR-6752-3p hsa-miR-125a-5p hsa-miR-3123
hsa-miR-1252-3p hsa-miR-370-3p hsa-miR-302d-3p hsa-miR-5589-3p hsa-miR-146b-5p hsa-miR-27b-3p hsa-miR-192-5p hsa-miR-4762-3p hsa-miR-30a-5p hsa-miR-6893-5p hsa-miR-582-5p hsa-miR-193b-3p hsa-miR-6760-3p hsa-miR-545-3p hsa-miR-133b hsa-miR-219a-5p hsa-miR-137-3p hsa-miR-15a-5p hsa-miR-20a-5p hsa-miR-6073 hsa-miR-34b-5p hsa-miR-199a-3p hsa-miR-542-5p hsa-miR-374b-5p hsa-miR-16-5p
hsa-miR-582-3p hsa-miR-1913 hsa-miR-302b-5p hsa-miR-769-5p hsa-miR-3622b-5p hsa-miR-7-5p hsa-miR-200a-3p hsa-miR-143-3p hsa-miR-19a-3p hsa-miR-589-3p hsa-miR-324-3p hsa-miR-6838-5p hsa-miR-302c-3p hsa-miR-607 hsa-miR-4709-3p hsa-miR-4524a-5p hsa-miR-153-5p hsa-miR-208b-5p hsa-miR-579-3p hsa-let-7g-5p hsa-miR-1-5p hsa-miR-203a-3p hsa-miR-449c-5p hsa-miR-548am-3p hsa-miR-27a-3p
hsa-miR-92a-3p hsa-miR-323a-3p hsa-miR-331-3p hsa-miR-4524b-5p hsa-miR-302a-3p
